# SUM-185PE

Organism: Homo sapiens
Source: Enrichr library DepMap CRISPR GeneDependency CellLines 2023
Set type: genes whose CRISPR knockout reduces the fitness of a cancer cell line
Resource: https://depmap.org/

Genes (294):
APH1A GNAQ MCMBP BRK1 LRRC37A3 ARRDC2 GBX2 TCERG1 CTAGE9 MRPL18 CLK2 ANP32E RRAGC OR4N2 CUTA PARS2 FAM171B MRPL40 DDA1 MATN1 TBX2 ACHE LACTB GGCX TLX3
FDX1 EPOP H1-2 H2BC18 SLC25A41 MTIF2 SLC25A38 MARCHF5 SLC4A7 ARL4D ACTR3C RBM10 MRPL17 TRAF7 HOXD13 COG6 CEPT1 CTXN1 THRAP3 AASDHPPT PIK3R4 PCMT1 MRPS25 IRS2 MRPL14
FLII ATF7 TSFM KHDRBS1 SLC38A2 SUGP2 PLPPR5 DPM2 RILP TLN1 KRAS COX5B ARTN UBR5 NDUFAF4 TSEN34 CD276 KCNE3 NUDT17 H3C1 OR2A14 SLIRP CYP4F2 AKTIP HOXA11
PPME1 CS C2orf68 FKBP1A BOLA3 NAMPT HSF1 H2AC8 COX11 NDUFB8 EPN3 YPEL1 BRI3 SMARCD2 EEF1D TIMMDC1 HARS2 WDR45B NDUFB6 ZDHHC18 MRPS31 PRR7 DNAJC30 PNISR IL18
PIGS ZFP36L2 CLDN19 CACNB3 NPW ARHGEF5 DNM3 PEX11B E2F1 ENSA LST1 OR5A1 SLC25A5 ARPC2 UBE4B KLF16 TBC1D24 PRODH2 H3C4 UQCRB NHERF1 TMEM167A DPM3 PDCD6IP DEFB129
CKS2 NISCH KPNA2 FOXD3 TADA2A HOXB5 GGNBP2 ARHGAP27 ZFC3H1 TWF1 LARP1 TUBG2 DNM1 UBE2H KIF14 SAMD4B COXFA4 DAXX PRRC2A UBN2 UMPS PCNX3 CCDC87 UXS1 ATP5PO
NFKBIE LIN9 SMG8 GSDMD SHC1 CDC25A SDHB OR7G2 ARHGAP11A PDE12 UQCC2 BRCA2 CMC1 MT1X TRAF4 COA5 MRPL9 LAMTOR4 RAB6A RNF181 TALDO1 POLR2M ATXN7L3 SSBP1 WNT1
MRPL23 NDUFB4 TUBB4A INTS10 NDUFA2 NUDT16L1 NUTM2A SPACA9 MARK2 ATP23 NCKAP1 RELA H3C11 YWHAG EDC4 LAGE3 VOPP1 TADA3 PEAR1 CNOT9 TAF6L FGFBP3 GMNN OR4K1 TBC1D10C
NAGPA GSTM3 SNAP29 GOLGA6D MTFP1 EMC4 RPUSD4 CYC1 EIF3L SOWAHC ISYNA1 METTL17 CITED4 COX6C TRIM9 ATP5MK SMIM3 FAM50A NFU1 GAS1 PPARA SLC3A2 PCNX2 UQCC1 TNS2
ADAT3 PTGES3 INHBE RCC1L COP1 COQ5 ODF4 HOXC6 MCCD1 SLFNL1 HJV TUBA1A PTMS CBFB RARS2 QRSL1 ITGB5 DERL2 PSAT1 OR10A4 SCNM1 WDR26 ZNF143 FOXO3 AFF3
STAMBP COG2 NAV1 MPV17L2 USP18 BRPF1 ALG10B PYURF AK3 GLMN RDH10 PGLYRP1 RHOF OR52W1 NDUFA6 COIL MICOS10 GPX8 UQCRQ FOXA1 C1orf122 SHARPIN NAA30 ITGA9 IL36A
NDUFA8 RNF135 JMJD6 NDUFA12 FAR2 VCL COX6B1 SIX1 PPP1R3E SDHAF1 RICTOR COQ2 CACYBP RABL2A XAGE3 HNRNPUL2 ARID2 SLC39A10 PIK3CA
